Organism: Homo sapiens
Source: DGIdb

Targets (4):
- NFE2L2 (NFE2 like bZIP transcription factor 2): DTC
- THRB (thyroid hormone receptor beta): DTC
- AR (androgen receptor): DTC
- GLP1R (glucagon like peptide 1 receptor): DTC

Compound: OXYCARBOXIN
